Relations of Homo sapiens SLC35B3 in curated interaction databases, through Pathway Commons

SLC35B3 interacts with FBXO7 (BioGRID) [PMID 27503909]; MOV10 (BioGRID) [PMID 22658674]; RBM42 (BioGRID) [PMID 33961781]; TMEM17 (IntAct/BioGRID) [PMID 26638075]; TOP3B (BioGRID) [PMID 35748872].